Factor: Suz12 (SUZ12 polycomb repressive complex 2 subunit)
Species: Mus musculus
Database: ChIP-Atlas target genes
Method: ChIP-seq peaks within 1 kb of the transcription start site, averaged over public experiments; at most 1,000 genes are listed

Genes ranked by mean peak score (1000):
H2-T7 Sspn H2-Q9 H2-Q7 Ikzf3 2810459M11Rik Asmt Plxnd1 Bmi1 Nkx2-4 Foxe3 D430041D05Rik Map3k21 Nr5a1 Trp73 Trank1 Slc6a20a Npr1 Smim32 Cdk5r2 Ptf1a Bhlhe23 Tafa2 Cgas Tbc1d30
Sowaha Crybg1 Gm13889 Gata5 Tbx21 Ca7 Rrs1 Avpr1a Ptger3 Htra1 Nwd2 Sox18 Rasd2 Spag6 Disc1 C1ql2 Nell1 St8sia6 Syt6 Grm6 Zar1 Gpr88 Gsg1l Prok2 Bmp6
Spon1 Tlcd4 Fstl4 Tox2 Trim2 Emilin3 Plxna4 Prss12 Kcnk13 Snap91 Foxl1 Fam43b Syt2 Fbll1 Hoxd13 Gnal Adra1d Aldh1a2 Jakmip3 Alkal2 C2cd4d Lox Hs3st2 Tmem178 Barx2
Sema5b Rprml Mroh5 Coch Mafa Neurod2 Kl Tcf24 Doc2b Eya2 Caln1 Tal1 Shisa9 Kcnk9 Rtn4rl1 Begain Bean1 Slc26a4 Alx3 Rgs7bp Esrrb Oxtr Ptpru Gsx2 Cdh22
Foxd2 Nptxr Scn4b Maml3 Col19a1 Adamtsl3 Adrb1 Slc24a4 Shisa6 Bnc1 Gm3500 Gbx1 Sfrp5 Bmp3 Rbm46 Obscn Slc35f3 Pkp1 Zbtb16 Hs3st3a1 Mfsd2a Hspa2 Sel1l3 Fgfr3 Tmem163
Cyp1b1 1110032F04Rik Nptx1 Crhr1 Hoxd1 Pcdhac2 Hs6st3 Hoxa13 Chrm3 Tdrd6 Tbr1 Rbfox3 Rasgrf1 Pparg Fam163a Vsx1 Nfix Gpr25 Slc30a3 Pou3f1 Syt12 Pdzrn4 Efhd1 Kcng3 Lingo1
Fbn2 Gpr176 Cacna1c Npas2 Ffar4 Nbl1 Trhde Htra4 Cxcl12 Nfia Irf5 Efcc1 Foxi3 Gm10710 Sidt1 Slc1a2 Lrrc75b Cd83 H2-Q10 Ankrd63 Sdk2 Dchs2 Flt3 Cxcr4 Kcnk12
Drd5 Npr3 Dmrt2 Pcsk5 Ngef Pde8a Tlx2 Nsg1 Kcng1 Ihh Slco3a1 Prr35 Klf14 Hspa1b Ghsr Dgki Gm266 Lypd6b Dlx3 Ankrd34b Megf11 Cnih3 Kcna2 Grem1 H60b
Plxnc1 Tpbgl Pitpnm3 Shisal1 Dlk1 Esrrg Bhlha9 Tafa5 Rassf5 H2-K1 Maf Grb10 Ptch1 Lrrc38 Adcy8 Ripply2 Alx4 Frzb Cebpa Wnt7a Foxd1 Tfap2e Gjb2 Colgalt2 H2-Q8
H2-Q6 Foxc2 Amer2 Fbn1 Fgf3 Kcng2 Slc7a2 Svep1 Dlgap2 Wnt2b Rbm20 Tnxb Rassf10 Npy C1ql1 Sgcz Elfn2 Glis3 Sgpp2 Atoh8 Sytl2 Kdr Ntn4 Gcnt4 Fgf12
Ascl1 Cdc50b Gsc2 Ret Aqp5 Nrxn1 Kbtbd13 Mixl1 Pxdc1 Fgf8 Egr4 Shisa8 Slc25a21 Ltbp2 Gm3739 Oprd1 Adamts2 Lrrc10b Gsc Vopp1 Fibcd1 Shisa3 Foxd4 Gabra5 Meioc
Foxe1 Grm4 Col26a1 Oasl1 Kcnj4 Ak5 H2-L H2-D1 Wnt9b Pak6 Snph Kctd8 Slc8a3 Lrrfip1 Bhlhe22 Plk5 Csmd1 Gm2237 Garem2 3110082J24Rik Cdc20b Hspa1a Myrip Fignl2 Prkg2
Adra2b Enpp1 Kcna6 Man1c1 Lmo2 Irf2 Kcnc2 Dchs1 Abtb3 Emilin2 Tgfbr3 Lhx2 Tmem271rt Wrap73 Astn2 Col27a1 She Dusp26 Dnaja4 Slc35d3 Ltk Sez6l Rhbdl3 Ntng1 Msx3
Gm3752 Lrrc7 Ptprt Lhfp Nell2 Pkdcc Ndnf Dmrta1 Wnt6 Slc9a2 Hoxd3 Pth1r Kcnk6 Kcnk15 Hspa1l Adamts5 Rgs10 Cacnb4 Slc6a17 Sox7 Slc6a2 Ebf4 Tacstd2 Ankrd33b Wnt5b
Kcna3 Col12a1 Grin3a Ppm1l Slc60a1 Nfatc1 Fgf5 Wnt4 Rasgrf2 Cacna1i Mdga2 Neto1 Fhdc1 Foxq1 Olig1 Abhd15 Sox10 Fli1 Smad6 Tll1 H2-Q1 Ovol1 Rnf150 Kirrel3 Hoxd9
Fgf16 Gad2 Tmem114 Ntrk1 Ecel1 Vav3 Ildr2 Galnt3 Kcnd3 Dpysl4 Mypop Erfl Vwa2 Cabp7 Dipk1c Homer2 Zfp804a Cxcl14 Syndig1 Scube1 Kctd12 Lingo2 Dock10 Nkx2-9 Sstr1
Galnt14 Kcnc4 Ddx43 Hdgfl3 Znrf4 Abtb2 Gja3 Gm3411 Gnas Flnc Foxb1 Stk39 Igfbp5 Bmp1 Slc18a3 Neurog1 Slc22a3 Fzd2 Hmx3 H2-Q2 Nos2 Lrrk1 Fras1 Adamts8 Reln
Atp8b1 Zfhx4 Ptx3 Wnk2 Kbtbd11 Plppr5 Cpne7 Stk32c Zfp469 Ier5 Rax Ca10 Kcnk2 Tmod1 Nptx2 Sh3rf3 Rarres1 Adra2a Adcyap1r1 Kif26b Clic6 Wnt3a Lpar3 Cdx2 Ube2ql1
Ajap1 Sypl2 Paqr9 Dok6 Fam78a Creb5 Gp1bb Gm10406 Kcnf1 Hes5 Nos1ap Galnt17 Sez6 Apba2 Col15a1 Gabbr2 Phlda2 Cdh8 Penk Emx1 Csf1 Hcn4 Sgk3 Twist2 Tmem74b
Adamts18 Lhfpl3 Adamts17 Chrna4 Cacnb2 Grin2c Bmp2 Nrg3 Npbwr1 Htr5b Ephb1 H2-T13 Rspo2 Cdkn1c Rgs9bp Cacna1g Sobp Klhdc8a Runx1t1 Osmr Zfpm2 Ascl2 Fut4 Dtna Runx3
Anks1b Popdc3 Trim67 Pou4f2 Pabpc1l2b Kcnk4 Sox6 Pthlh Rasef Slit1 Fam174b Rnf228 St6gal2 Adgra2 Dpf3 Ptprm Ppm1e Nhsl2 Pag1 Dscaml1 Htr7 Slc47a2 Dmrt1 Peg12 Samd5
Ppp1r1b Hr Slc44a5 Cldn23 Crabp1 Insm2 Cbln2 Otop1 Igsf21 Kcna1 Smoc2 Zfp703 Srd5a2 Fgf2 Tril Piezo2 Or2i1 C1ql3 Trpc3 Pknox2 Agap2 Gpr50 Tmem200a Gfra4 Rasl10a
Nkd1 Sntb1 Syn2 Grid1 Ppp1r9b Slc6a4 Trabd2b Rasgef1a BC034090 Pabpc1l2a Osbpl6 Sp8 Nlgn1 Gpr150 Flt1 Smim43 Nog Fam181b Cdkn2c Sim1 Hoxb6 Igfbpl1 Ank1 Nefl Dach1
Gipc3 Fmnl1 Slc41a2 Mcidas Klrg2 Cdh4 Adam12 Nes Ptpn5 Arg2 Epha5 Glis1 Lhx6 Papss2 Ctif Arhgef26 Vstm2b Twist1 Itpripl2 Chst2 Fam20c Sowahb Cbfa2t3 Cyp26a1 Nefm
Tmem229a Ripor2 Trim47 Gcgr Slc4a4 Pde3b Chst1 Msx2 Fgf13 Ntrk2 Pde3a Fgf20 Ndrg4 Jph1 Prr18 Dtx4 Slc22a21 Rflnb Plcl1 Shox2 Chsy3 Arhgap31 Tmcc3 Slc16a12 Cldn5
Igf2 Sorcs3 Scn5a Rspo1 Ikzf1 Ralyl Neurog2 Rap1gap2 Celf4 Card10 Tent5c Ppp1r3g Gm3667 Pdzrn3 Fat3 Pax8 Ucn Lmo1 Ryr3 Samd14 Hs3st6 Gjd2 Prdm6 Dbndd2 Atp10a
Kcna7 Chrdl2 D930020B18Rik Tbx18 Tmem132d Tpm1 Lonrf3 Grm7 Ppp1r3d Fam217b Aldh1a3 Runx2 Nalf1 Rtn4r Sstr4 Mlxipl Rnf217 Clmp Grin2b Gpc5 Tmem150c Adora2a Lad1 Vgll2 Prdm13
Tmem200b Mfsd6 Foxp1 Adgrg6 Slc22a15 Pgcka1 Zic1 Adamts3 Dux 2510009E07Rik Zbtb42 Mal Nrp1 Cacna1h Susd3 Inafm2 Crhr2 Myo5b Ptpro Alx1 Dlc1 Grm8 Lin7a Tmem132e Limch1
Vax1 Shtn1 Acot5 Trio Slc30a10 Dsp Wnt11 Vash2 Pappa Gdf6 Erbb4 Mapt Tmem132b Bmper Emx2 Lmx1a Wt1 Kctd1 Clstn2 Syt10 Rgs6 Fezf1 Clcf1 Mdga1 Pdgfra
Ripk4 Vstm4 Parp12 Pld5 H2-T11-ps Sim2 Tbc1d4 Hrh1 Stac2 Sphk1 Klhl29 Onecut1 Sema6d Hoxc13 Fat4 Kcnc1 Htra3 Irx3 Hopx Cygb Gxylt2 Olig3 Cdh13 Dlgap1 Coro2a
Nav2 Fgf15 Rgmb Tbc1d1 Pou4f3 Sox30 B3gat1 Htr6 Slc39a8 Chst8 T Kcnma1 Sfi1 Fzd1 Fam78b Slc2a13 Ovol2 Grin2a Abcg4 Gas6 Atp2b2 Rab20 Phf24 Tiam2 Sfrp1
B3gat2 Nrg2 Whrn Cadps2 Bcan Ntn1 Ocln Spata18 Lrfn5 Frrs1l Slc10a4 Chst11 Mapk12 Dab1 Insyn1 Vwa5b2 Atp6v1c2 Cnppd1 Ly6h Slc24a3 Crmp1 Ssbp2 Tnfsf11 Hand2 Slc25a48
Frem2 Cited4 P3h2 Mmp15 Shroom1 Slc45a3 Slc6a11 Adora1 Gnai1 Camk2b Irx1 Cdk14 Gucy2e Cpeb1 Heg1 Kcnb2 Fem1al Cacna1e Dlx5 Fzd9 Pax6 Adcy5 Syne2 Retreg2 P4ha2
Igfbp4 Gda Nipal2 Slc7a10 Hoxc8 Cpd Scube2 Nxph1 Thsd7b Lypd1 Mesp1 Sgpp1 Lrrc73 Hhipl1 Cpne2 Cables1 Serinc2 Kcnq2 Gramd1b Entrep2 Zfp385b Kcnq5 Opcml Arid3c Prr16
Lrrc26 Dock8 Lats2 Pfkfb3 Negr1 Aebp1 Pcgf5 Ripply3 Unc5c Hoxa4 St8sia2 Tmem158 Nr2f1 Bmp8b Nt5e Cd14 Fam171b Galr1 Foxo6 Klhl40 Susd1 Nol4 Cacna2d2 Lrp1b Grid2
Podn Zbtb7c Sertad4 Ky Gpc6 Cachd1 Pfdn4 Cyp24a1 Tent5a Parp8 Kcnk3 Mast4 Plbd1 Sncaip Nat8l Nppc Hsf4 Oxct2b Ppp1r14c Lhx9 Lfng Cacna2d3 6430548M08Rik Cited1 Barhl1
Col13a1 Pde10a Gpr156 Synm Spock1 Susd5 Cbln4 B4galnt1 Tmem121b Ascl5 Foxf2 Ephx4 Zdhhc14 Podxl Gab2 Pdlim2 Arhgap9 Elfn1 Satb1 Corin Npnt Epb41l3 Galnt16 Plekhd1 Marveld3
Wnt10b Fjx1 Cdh11 Adgrl3 Ppp3cc Phactr2 Raet1a Rgl1 Mnx1 Raet1e En1 Slc5a5 Hoxc12 Acvr1c Adap2 Pom121l2 Gm13285 Zmiz1 Cck Hmga2 Eomes Tgfb2 Nefh P2ry1 Ctxnd1
Cnr1 Prrx2 Sema7a Prdm16 Egr3 Sox9 Tmem178b Ppp2r2c En2 Nkx3-1 Kcnq4 Slc5a8 Ap1b1 Kcnj8 Frat1 Id4 Ache Flt4 Egr2 Shb Gdf10 Eva1c Tfap2b Misp3 Efna5
Gad1 Gpr45 Ntm Dpp6 Cnnm1 Dlk2 Oaf Tgfbr2 Kif1a Sema3d Mtcl2 Col4a2 Col4a1 Rhobtb1 A930033H14Rik Sowahd Brsk2 Camk4 Ankrd27 Hoxa10 Nkd2 Prob1 Lrat Casz1 Hes2
